Set: GOMF_ATP_DEPENDENT_PROTEIN_DISAGGREGASE_ACTIVITY
Species: Mus musculus
Database: MSigDB 2026.2.Mm, GO molecular function
Description: ATP-dependent protein disaggregase activity
Exact source: GO:0140545

Members (6):
Clpb, Hspa1a, Hspa1b, Hspa8, Nsf, Vps4a
